Organism: Homo sapiens
Source: Harmonizome dataset GO Cellular Component Annotations 2023
Set type: cellular component
Association: gene-cellular component associations from curated gene annotations
Measurement: association by literature curation

Genes (10):
- FXYD2 (FXYD domain containing ion transport regulator 2)
- ATP1B1 (ATPase Na+/K+ transporting subunit beta 1)
- ATP1A2 (ATPase Na+/K+ transporting subunit alpha 2)
- ATP1A3 (ATPase Na+/K+ transporting subunit alpha 3)
- ATP1B2 (ATPase Na+/K+ transporting subunit beta 2)
- ATP1A1 (ATPase Na+/K+ transporting subunit alpha 1)
- ATP1B3 (ATPase Na+/K+ transporting subunit beta 3)
- ATP4B (ATPase H+/K+ transporting subunit beta)
- ATP1A4 (ATPase Na+/K+ transporting subunit alpha 4)
- FXYD1 (FXYD domain containing ion transport regulator 1)

Gene set: sodium:potassium-exchanging ATPase complex
Sodium:potassium-exchanging ATPases are tetrameric proteins, consisting of two large alpha subunits and two smaller beta subunits. The alpha subunits bear the active site and penetrate the membrane, while the beta subunits carry oligosaccharide groups and face the cell exterior. (Gene Ontology, GO_0005890)
Link: http://amigo.geneontology.org/amigo/term/GO:0005890
